Abnormal Radial Glial Cell Morphology MP:0003648
Mus musculus, Enrichr library MGI Mammalian Phenotype Level 4 2024

Set type: genes associated with a phenotype
Resource: http://www.informatics.jax.org/

Genes (15):
- Adgrg1 (adhesion G protein-coupled receptor G1)
- Dync1h1 (dynein cytoplasmic 1 heavy chain 1)
- Eml1 (echinoderm microtubule associated protein like 1)
- Fkrp (fukutin related protein)
- Foxc1 (forkhead box C1)
- Foxp2 (forkhead box P2)
- Gli3 (GLI-Kruppel family member GLI3)
- Itgb8 (integrin beta 8)
- Lamc1 (laminin, gamma 1)
- Neurog2 (neurogenin 2)
- Pafah1b1 (platelet-activating factor acetylhydrolase, isoform 1b, subunit 1)
- Plxnb2 (plexin B2)
- Pomgnt1 (protein O-linked mannose beta 1,2-N-acetylglucosaminyltransferase)
- Rora (RAR-related orphan receptor alpha)
- Tmem161b (transmembrane protein 161B)
